Gene list: BAY80 6946
Species: Homo sapiens
Database: Enrichr library DGIdb Drug Targets 2024
Set type: protein targets of a drug or compound
Resource: https://dgidb.org/

Genes (14):
PIK3R4 PIK3CG PTEN PIK3C2G PIK3C2A PIK3R2 PIK3CA PIK3C2B PIK3R5 PIK3R6 PIK3CB PIK3R3 PIK3R1 PIK3CD
